Term: neuron
Species: Homo sapiens
Database: TISSUES (Jensen lab), knowledge channel; confidence from 1 to 5
Description: A grayish or reddish granular cell with specialized processes that is the fundamental functional unit of nervous tissue.
Identifier: BTO:0000938
Parent terms: part of nerve; part of nervous system
Aspect: BrendaTissueOBO

Genes annotated directly: confidence 4, UniProtKB-RC (28):
ATP2C1, CACNA1A, CDS1, CHD1L, DACH2, DCTN4, DZANK1, FCSK, KCNE5, MCM8, MID1, NOL4L, NUMB, PARD3B, RBM23, RIT2, SAV1, SLC27A3, SMC3, SNTG1, SNTG2, SUFU, TLR3, TRIM8, WNK1,
XXYLT1, ZFP64, ZNFX1
